TCF15 human tf ARCHS4 coexpression
Homo sapiens, Enrichr library ARCHS4 TFs Coexp

Set type: genes whose expression correlates most with the named gene across public RNA-seq samples
Resource: http://amp.pharm.mssm.edu/archs4

Genes (299):
ABCF1, ABRACL, ACTA1, ACTN3, ADSS1, ALPK3, ANKRD18CP, ANKRD2, ANKRD23, ANKRD34B, ANOS1, ARID3A, ART1, ARVCF, ASB10, ATP2A1, ATP5IF1, ATP5MC1, ATP5ME, ATP5MF, ATP5MK, BCL2L12, BOLA2B, BOLA3, C10orf71,
C1orf35, CBX1, CCNE1, CDC25A, CECR2, CFAP298, CHCHD1, CHST4, CKM, CKMT2, CKS1B, CKS2, CLDN14, CLDN16, CNIH4, CNMD, COA4, CORO6, COX5A, COX5B, COX6A1, COX6A2, COX7A1, COX7C, COXFA4,
CTBP2, CTC-487M23.8, CTD-3131K8.1, CTU1, CYCSP35, CYP2S1, DDX43, DHRS7C, DNAJC19, DNAJC2, DNMT3A, DPPA4, DPY30, DUSP13B, DUSP29, ECSCR, EGR4, EID2B, EIF2S2, ENTREP1, ENY2, EPHA1, ERVMER34-1, ESF1, FBP2,
FGF18, FHL3, FITM1, FKBP3, FOXD3, FZD7, GAPDHP59, GAR1, GCC1, GCSH, GJA4, GJC1, GPATCH4, HDDC2, HESX1, HNRNPABP1, HRC, HS3ST1, HSPE1, ISL2, ITM2A, JADE1, JARID2, JPH1, KBTBD13,
KCNJ2, KCTD1, KLHDC7A, KLHL38, KNOP1, L1TD1, LARP7, LBX1, LDB3, LIN28A, LRRC14B, LSM3, LSMEM2, LYAR, MALSU1, MANF, MB, MFHAS1, MFSD6L, MGST1, MIS18A, MKI67P1, MLLT3, MMACHC, MRPL14,
MRPL20, MRPL21, MRPL42P4, MRPL51, MRPS15, MRPS18C, MRPS21, MRPS28, MRPS9, MT-ATP8, MT-CO2, MT-CO3, MTHFS, MYADML2, MYBPC2, MYH2, MYL2, MYLK2, MYOZ1, MYOZ3, NCALD, NDUFA3, NDUFA6, NDUFAB1, NDUFB1,
NDUFB2, NDUFB4, NDUFB7, NDUFC2-KCTD14, NDUFS5, NDUFS6, NLGN4X, NMRK2, NOP10, NSUN5P2, PABPN1, PAICSP5, PBDC1, PCLAF, PDAP1, PDCD5, PDGFA, PEBP4, PERM1, PFDN4, PGAM2, PLEKHA3, PLPP7, POLR2F, POLR2I,
POLR3G, POLR3K, POMP, POU3F1, POU5F1B, PRRG2, PSIP1, PSMD7, PTMA, PTP4A3, PYGM, RAB12, RAMP2, RAN, RBIS, RBPMS, RBPMS2, ROR1, RP1-249H1.3, RP1-302G2.5, RP11-11M20.2, RP11-255B23.1, RP11-290O12.1, RP11-332O19.2, RP11-43P5.1,
RP11-451G4.2, RP11-486M3.3, RP11-529J17.3, RP11-674I16.1, RP11-691N7.6, RP4-613B23.5, RPL22L1, RPL35, RPL39L, RPL7P3, RPP30, RPS10, RPS20, RPS28, RPS3AP33, RTRAF, RYR1, SAMD1, SARNP, SCN4A, SELENOH, SEM1, SEMA6A, SEMA6C, SEPHS1,
SFRP1, SFRP2, SGCA, SLC16A1, SLIRP, SLN, SMCO1, SMTNL1, SMTNL2, SNRPB2, SNRPD1, SNRPD3, SNRPE, SNRPF, SNRPG, SNURF, SOX18, SS18L2, SSBP1, STAC3, STYXL2, SULT1C4, SYPL2, TACR3, TBX15,
TCAP, TCF7L1, TCOF1, TDG, TERF1, TGM7, TIMM10, TIMM8B, TLNRD1, TLX3, TMA16, TMA7, TMEM101, TMEM258, TMEM52, TMOD4, TNNC2, TNNI2, TNNT1, TNNT3, TOB2, TOMM5, TOMM7, TRDN, TRIM54,
TRIM71, TRMT112, UBL5, UBTFL9, UCMA, UCP3, UFSP1, UGP2, UQCR10, UQCRB, UQCRH, USP44, VASH2, VDAC1P10, VGLL2, VRTN, ZBTB42, ZCCHC10, ZCCHC9, ZFP42, ZIC2, ZIC5, ZNF48, ZNF771
